positive regulation of timing of catagen
Macaca mulatta, Gene Ontology annotations

Any process that activates or increases the frequency, rate or extent of timing of catagen, the regression phase of the hair cycle.

Identifier: GO:0051795
Parent terms: is a positive regulation of hair follicle maturation; is a regulation of timing of catagen
Regulates: positively regulates catagen
Aspect: biological process
Evidence codes: IEA electronic annotation; ISS sequence or structural similarity

Genes annotated directly (1):
- TGFB2 (transforming growth factor beta 2): involved in, ISS; IEA
